Transcription factor: REXO4 (RNA exonuclease 4)
Species: Homo sapiens
Database: ChEA3 tissue library, urinary
Content: genes co-expressed with the factor in samples of this tissue

Co-expressed genes (300):
DDX49, POLD2, WDR5, POLE3, ZMYND19, POP7, FARSA, NHP2, RUVBL2, APRT, GTF3C5, CTU2, B4GALT2, MRPS34, ARMC6, MRPL37, EIF3I, DCTPP1, LSM4, CCDC137, PPM1G, MRTO4, UBL4A, ENTR1, SSNA1,
DDX39A, CDK4, UBAC1, NAA10, PES1, C9orf40, NTMT1, NOC4L, EXOSC5, SURF2, PPAN, RPUSD1, PAXX, MDH2, FBL, IFRD2, THOP1, ATAD3A, PMPCA, POLR3H, STOML2, BYSL, DDX28, LAS1L, KATNB1,
SAC3D1, RPL35, PRPF4, NUDC, MTFR2, ZWINT, ADISSP, NME1, ZNF581, FEN1, PUSL1, PPIH, MRM2, AATF, RNASEH2A, RFC2, SNRNP25, PSMB4, SNRPC, UBE2T, MYBL2, WDR46, UBE2S, TRAF2, RPA2,
DPH2, NSUN5, IRAK1, RRP9, TMEM203, HIRIP3, EIF3D, EIF3B, MRPL28, TMEM250, NR2C2AP, FTSJ3, SF3A3, UBE2C, AIMP2, GINS2, BOP1, NPM3, PA2G4, NOB1, RAE1, DLX1, STIP1, CD2BP2, CLPP,
SSRP1, PSRC1, MRPL11, CCT3, ALYREF, PRPF19, TEDC2, YDJC, RPL36, SGTA, TMEM161A, UBL7, WDR18, CDC45, ZNF511, POC1A, SNRPA, EIF3G, HRAS, PPP4C, MLST8, MRPL12, BABAM1, MRM3, RPS2P5,
RPS3, PSMB2, PRDX4, RNF113A, GTF2F1, PKMYT1, CDCA5, KARS1, HPRT1, SAE1, MCRS1, MCM7, RPL18, RANGAP1, CMC4, EMC8, ASF1B, MAP6D1, CCT7, PDAP1, MRGBP, TIMM22, SAAL1, TRMT61A, HMBS,
ATIC, PINX1, JTB, DDX54, RRS1, GEMIN7, TOR2A, TCOF1, EIF5A, CDC34, CHAF1A, CD320, AAR2, AP2S1, PSMD3, LAGE3, BCL2L12, NELFB, PLK1, SNRPD3, SNRPB, PSMC3, RPL36A, NUDT1, IMPDH1,
PRMT1, NABP2, LRR1, UTP14A, KATNA1, NCLN, EMD, PRMT5, PSMB1, PSMG3, RPL26L1, EIF4EBP1, HAUS7, PCMT1, MRPS7, TK1, DAXX, MRM1, ILF2, FKBPL, POLR2E, MRPL58, BOLA2B, STRA13, NME2,
SIGMAR1, RPL27, DRG1, PSMD8, MZT2B, NTHL1, MPV17L2, ZNF408, DOLPP1, IMPDH2, ELOF1, THOC3, MRPL9, MRPL14, RAC3, HAX1, NOC2L, UTP18, UQCC4, FBXW9, CHCHD2, DPM2, PHGDH, NUP188, RAET1K,
METTL13, PDXP, ERI3, UHRF1, NSDHL, TMEM177, TRIP13, H2AZ1, NT5DC2, PYCR1, RPS4X, DEAF1, ALKBH3, AAMP, DNAJC8, RAD54L, RPS15, GADD45GIP1, PSMB5, MAD2L2, AURKAIP1, POLR2F, POLD1, CDCA8, KIF2C,
MCM2, RPL7A, LRRC59, DNTTIP1, PSMD4, PLAAT1, DSN1, CCDC86, SENP3, POLA2, USP39, CDCA4, RRM1, KRI1, SRM, PCGF6, TELO2, PPA1, ERAL1, BNIP1, BIRC5, TFDP1, CCT4, RAD23A, XRCC6,
MCM4, RCC1, GPATCH4, MRPL38, CENPA, RPL12, NPAS1, TTLL12, MRPL10, RPS2, CCNB1, UCK1, PEF1, CFAP119, IPO4, BAX, PRELID1, COPS3, MRPL4, MRPS2, SNRNP40, DTYMK, RUMY4, CDCA7, ELP5
